Organism: Homo sapiens
Source: DSigDB
Evidence: PubChem bioassay activity

Targets (2):
- GNAI1 (G protein subunit alpha i1)
- RGS12 (regulator of G protein signaling 12)

Compound: SBB066156
